# mRNA splice site recognition

Organism: Homo sapiens
Source: Harmonizome dataset GO Biological Process Annotations 2023
Set type: biological process
Association: gene-biological process associations from curated gene annotations
Measurement: association by literature curation

Selection of a splice site by components of the assembling spliceosome. (Gene Ontology, GO_0006376)

Genes (30):
- SF3A1 (splicing factor 3a subunit 1)
- NR5A1 (nuclear receptor subfamily 5 group A member 1)
- NOL3 (nucleolar protein 3)
- SRSF9 (serine and arginine rich splicing factor 9)
- SETX (senataxin)
- SRSF5 (serine and arginine rich splicing factor 5)
- HNRNPC (heterogeneous nuclear ribonucleoprotein C)
- LUC7L2 (LUC7 like 2, pre-mRNA splicing factor)
- CELF5 (CUGBP Elav-like family member 5)
- CELF6 (CUGBP Elav-like family member 6)
- CELF3 (CUGBP Elav-like family member 3)
- SRSF10 (serine and arginine rich splicing factor 10)
- CELF4 (CUGBP Elav-like family member 4)
- CELF2 (CUGBP Elav-like family member 2)
- ISY1 (ISY1 spliceosome associated protein)
- SFSWAP (splicing factor SWAP)
- SRSF6 (serine and arginine rich splicing factor 6)
- PRPF39 (pre-mRNA processing factor 39)
- CELF1 (CUGBP Elav-like family member 1)
- PUF60 (poly(U) binding splicing factor 60)
- SRSF12 (serine and arginine rich splicing factor 12)
- SRSF1 (serine and arginine rich splicing factor 1)
- SLU7 (spliceosome associated SLU7)
- YTHDC1 (YTH N6-methyladenosine RNA binding protein C1)
- SF3A2 (splicing factor 3a subunit 2)
- LUC7L3 (LUC7 like 3 pre-mRNA splicing factor)
- KHDC4 (KH domain containing 4, pre-mRNA splicing factor)
- SF3A3 (splicing factor 3a subunit 3)
- LUC7L (LUC7 like)
- PSIP1 (PC4 and SRSF1 interacting protein 1)

Link: http://amigo.geneontology.org/amigo/term/GO_0006376
